# HDR Thru MMEJ (alt-NHEJ) R-HSA-5685939

Organism: Homo sapiens
Source: Enrichr library Reactome 2022
Set type: genes taking part in a curated pathway
Resource: https://reactome.org/download-data

Genes (12):
- ARTN (artemin)
- BRCA2 (BRCA2 DNA repair associated)
- FEN1 (flap structure-specific endonuclease 1)
- LRIG3 (leucine rich repeats and immunoglobulin like domains 3)
- MRE11 (MRE11 double strand break repair nuclease)
- PARP1 (poly(ADP-ribose) polymerase 1)
- PARP2 (poly(ADP-ribose) polymerase 2)
- POLK (DNA polymerase kappa)
- RAD50 (RAD50 double strand break repair protein)
- RAD52 (RAD52 DNA repair protein)
- RBBP8 (RB binding protein 8, endonuclease)
- XRCC1 (X-ray repair cross complementing 1)
